# negative regulation of icosanoid secretion

Organism: Homo sapiens
Source: Gene Ontology annotations
Aspect: biological process
Evidence codes: IMP mutant phenotype

Any process that stops, prevents, or reduces the frequency, rate or extent of the controlled release of an icosanoid from a cell.

Genes annotated directly (1):
- CYP4F2 (cytochrome P450 family 4 subfamily F member 2): involved in, IMP PMID:18391101

Further genes annotated to more specific terms (2):
- ACSL4 (acyl-CoA synthetase long chain family member 4)
- PLA2R1 (phospholipase A2 receptor 1)

Identifier: GO:0032304
Synonyms: down regulation of icosanoid secretion; down-regulation of icosanoid secretion; downregulation of icosanoid secretion; negative regulation of eicosanoid secretion
Parent terms: is a regulation of icosanoid secretion; is a negative regulation of secretion; is a negative regulation of fatty acid transport
Regulates: negatively regulates icosanoid secretion
Child terms with annotated genes: negative regulation of prostaglandin secretion (1); negative regulation of arachidonate secretion (1)
